SLC19A3
Homo sapiens, Harmonizome dataset Pathway Commons Protein-Protein Interactions

solute carrier family 19 (thiamine transporter), member 3. This gene encodes a ubiquitously expressed transmembrane thiamine transporter that lacks folate transport activity. Mutations in this gene cause biotin-responsive basal ganglia disease (BBGD); a recessive disorder manifested in childhood that progresses to chronic encephalopathy, dystonia, quadriparesis, and death if untreated. Patients with BBGD have bilateral necrosis in the head of the caudate nucleus and in the putamen. Administration of high doses of biotin in the early progression of the disorder eliminates pathological symptoms while delayed treatment results in residual paraparesis, mild mental retardation, or dystonia. Administration of thiamine is ineffective in the treatment of this disorder. Experiments have failed to show that this protein can transport biotin. Mutations in this gene also cause a Wernicke's-like encephalopathy.[provided by RefSeq, Jan 2010] (NCBI Entrez Gene Database, 80704)

Link: http://www.ncbi.nlm.nih.gov/gene/80704
Set type: interacting protein
Association: protein-protein associations from low-throughput or high-throughput protein-protein interaction data
Measurement: association by data aggregation

Genes (5):
C3orf38, CREB3, CREB3L4, HNF4A, TAB2
